Compounds and their targets, Probes & Drugs
Organism: Homo sapiens

U 73343: MTOR (cellular pActivity 5.38)
CCG 2046: MTOR (cellular pActivity 5.63)
PD216260: MTOR (cellular pActivity 6.46)
PD216259: MTOR (cellular pActivity 6.89)
PD216258: MTOR (cellular pActivity 7.06)
PD081538: MTOR (cellular pActivity 7.11)
PD082047: MTOR (cellular pActivity 7.16)
PD084674: MTOR (cellular pActivity 7.72)
PD084892: MTOR (cellular pActivity 7.96)
AP-21967: MTOR (cellular pActivity 8.0)
C-16-(S)-3-methylindolerapamycin: MTOR (cellular pActivity 8.02)
PD080708: MTOR (cellular pActivity 9.1)
RapaLink-1: MTOR (inhibitor)
Novolimus: MTOR (inhibitor)
TEMSIROLIMUS: MTOR (inhibitor)
GDC-0349: MTOR (inhibitor; biochemical pActivity 8.42; drug target); PIK3CA (biochemical pActivity 5.38)
Palomid 529: MTOR (inhibitor; drug target); MAPKAP1 (inhibitor)
zotarolimus: MTOR (modulator; biochemical pActivity 8.48); FKBP1A (binding agent, inhibitor; biochemical pActivity 8.55; drug target)
MECOBALAMIN: MTR (cofactor)
PD129852: MTTP (biochemical pActivity 5.66); MTR (biochemical pActivity 8.66)
JNJ-31020028: MTTP (biochemical pActivity 6.15); NPY2R (antagonist; biochemical pActivity 8.22; cellular pActivity 8.11)
CHEMBL356310: MTTP (biochemical pActivity 6.39; cellular pActivity 8.46); SMO (cellular pActivity 5.06)
BMS-212122: MTTP (biochemical pActivity 9.0; cellular pActivity 10.52)
PF-2575799: MTTP (cellular pActivity 9.11)
USISTAPIDE: MTTP (inhibitor)
Granotapide: MTTP (inhibitor)
DIRLOTAPIDE: MTTP (inhibitor; cellular pActivity 8.57)
IMPLITAPIDE: MTTP (inhibitor; drug target); P4HB (inhibitor; drug target)
SLx-4090: MTTP (inhibitor; drug target); P4HB (inhibitor; drug target)
GO-203-2C: MUC1 (inhibitor)
FPR1 antagonist 3: MURA (biochemical pActivity 4.96; cellular pActivity 5.01)
Furvina: MURA (biochemical pActivity 5.14); GPER1 (agonist)
BROMO(NITRO)METHANE: MURA (biochemical pActivity 5.22)
G1: MURA (biochemical pActivity 5.55); MURA2 (biochemical pActivity 5.41)
RWJ-3981: MURA (biochemical pActivity 6.7)
PD135757: MURA (covalent)
PD140110: MURA (covalent); MURA2 (covalent)
EUPATORIOPICRIN: MURA (covalent; biochemical pActivity 4.49)
PD140111: MURA (covalent; biochemical pActivity 4.65); MURA2 (covalent; biochemical pActivity 4.54)
CYNAROPICRIN: MURA (covalent; biochemical pActivity 4.71)
